# Cellular Response to Type III Interferon (GO:0071358)

Organism: Homo sapiens
Source: Enrichr library GO Biological Process 2026
Set type: genes annotated to a Gene Ontology biological process
Resource: http://www.geneontology.org/

Genes (9):
IFNGR1, IL10RB, IFNG, IFNL1, IFNGR2, IFNL3, IFNLR1, IFNL4, IFNL2
